# Clinically isolated syndrome

Organism: Homo sapiens
Source: Enrichr library DisGeNET
Set type: genes associated with a disease
Resource: https://www.disgenet.org

Genes (12):
- CHI3L1 (chitinase 3 like 1)
- CISH (cytokine inducible SH2 containing protein)
- CX3CL1 (C-X3-C motif chemokine ligand 1)
- CXCL13 (C-X-C motif chemokine ligand 13)
- H2AX (H2A.X variant histone)
- HRH1 (histamine receptor H1)
- HRH2 (histamine receptor H2)
- HRH4 (histamine receptor H4)
- MTR (5-methyltetrahydrofolate-homocysteine methyltransferase)
- TNFRSF1A (TNF receptor superfamily member 1A)
- TOB1 (transducer of ERBB2, 1)
- TP53BP1 (tumor protein p53 binding protein 1)
